GO term: ubiquitin conjugating enzyme activity
Species: Candidozyma auris
Database: Gene Ontology annotations
Description: Isoenergetic transfer of ubiquitin from one protein to another via the reaction X-ubiquitin + Y = Y-ubiquitin + X, where both the X-ubiquitin and Y-ubiquitin linkages are thioester bonds between the C-terminal glycine of ubiquitin and a sulfhydryl side group of a cysteine residue.
Identifier: GO:0061631
Parent terms: is a ubiquitin-protein transferase activity; is a ubiquitin-like protein conjugating enzyme activity
Aspect: molecular function
Evidence codes: IEA electronic annotation

Genes annotated directly: enables, IEA (5):
B9J08_000437, B9J08_002502, B9J08_002749, B9J08_004508, B9J08_004647
